Penicillium ochrochloron: curated Gene Ontology annotations
Source: UniProt-GOA
Evidence codes: ISS sequence or structural similarity

(2E,6E)-farnesyl diphosphate synthase activity (molecular function, GO:0004337)
- ptmG (Geranylgeranyl pyrophosphate synthase penG): enables, ISS

dimethylallyltranstransferase activity (molecular function, GO:0004161)
- ptmG: enables, ISS

geranylgeranyl diphosphate synthase activity (molecular function, GO:0004311)
- ptmG: enables, ISS
